Organism: Homo sapiens
Source: ChEA3 tissue library, liver
Content: genes co-expressed with the factor in samples of this tissue

Co-expressed genes (300):
PINK1, POLDIP2, ZNF839, BEND3P1, GCSHP3, SEC16B, ACSM5P1, HMGB3P20, SPDYE12, FOXD3, AC213203.1, GPR146, ZFP92, GALNT2, ABCB1, RP11-505K9.4, FBP2, RP11-141C7.5, OR5BT1P, PCBP2, IDI2, PFN1P3, CALML3, GOLGA8M, PGBD4P3,
RP11-231C14.6, RP11-508N22.9, RP11-697N18.3, HSFY2, ST3GAL1P1, RP11-403I13.9, HCG22, PTCHD3P1, UBXN8, BMS1P21, RP11-23J9.7, XX-FW81066F1.2, AC005779.2, RP11-382B18.5, AC007389.1, RPS21P4, OR6U2P, R3HDM2, RP11-403I13.4, SIGLEC22P, CH17-478G19.2, MYH2, CCDC179, FAM25A, SPINK7,
RP11-369J21.13, ST13P5, RPL13P6, RP11-15B24.3, CTD-2285G11.1, CLCP1, RP11-403P17.5, RP11-342A23.1, RP11-73B2.6, TSSK1B, BP-2171C21.2, GLUD1P6, CLCA4, LRRC77P, CLDN34, RP11-84A14.6, NUP210P3, RP11-1281K21.2, ZP3RP, GPR79P, RP11-723O4.3, SMIM2, PPP1R2P2, RP11-343C2.7, AC007228.8,
FAM91A3P, PFN1P4, MRPL35P3, PSMB3P2, SCGB1A1, TRIM26BP, AC010547.9, MT1CP, CCPG1, RP11-157L3.6, FADS2B, RP11-123K3.4, API5P2, RP11-475I24.9, PFN1P6, AC010642.2, AL365273.1, CTD-2666L21.1, LMAN1L, RP5-937E21.8, SLC6A21P, PCBP2P1, RP11-346J10.2, HNRNPA1P7, RP11-741G21.1,
IMPA1P1, RP11-23J9.6, AC018735.1, RP11-1221G12.2, RP11-903H12.5, RP13-210D15.4, AP002884.2, PSPC1P1, TEX12, UBE2L2, RP11-69H7.2, RP11-407P15.1, GLUD1P3, AC144568.4, RP11-25H11.1, RP11-605P22.1, CTD-2547E10.6, BMS1P4, OR6M3P, OFD1P6Y, OR7E47P, RP11-236F9.2, RP11-128B16.5, HMGN2P38, AC243587.1,
HMGN2P5, CTC-312O10.2, TRGV1, RP11-55J15.2, OR5BK1P, MIPEPP3, YTHDF3, MED28P7, OR5AK2, RPSAP41, C3orf80, SAA2-SAA4, IFITM4P, HNRNPA1P62, ESRRAP2, BMS1P7, ANTXRLP1, CFAP99, AC130709.1, RPL23AP51, FAM91A1, COX7BP2, MUC22, DEFB109B, RP11-58C22.1,
FAM238A, CTC-490E21.12, RP11-212P7.1, AC025263.3, RSU1P3, H3P4, RNF2P1, NUS1P2, ADRB3, RP3-465N24.5, FAM238B, ADAD2, CTD-2313N18.7, RP11-795F19.5, RP11-10G12.2, RP11-478C6.2, FAM25BP, RP11-343C2.9, ABHD16A, RP4-614O4.11, RP11-134G8.6, SCAMP1, PTMAP4, CPT2, PDZK1P1,
PRSS51, DEFB109D, ENPP7P4, RP11-885B4.2, RP11-98L12.2, RP11-303G3.6, ENPP7P1, GLUD1P2, ZNF705A, RP11-453E17.3, RP11-100G15.12, FXYD6-FXYD2, RP11-77K12.5, ZNF705EP, RP11-307N16.6, AC000095.12, C1QTNF9B, ULK4P2, HCG27, AHCYP2, MT1X, SPTLC1P1, RP11-322E11.6, RP11-248C1.3, LILRA3,
AC073135.8, CICP6, IGKJ2, LAP3, RP4-777O23.3, PZP2P, AC023908.1, KIAA0040, NFATC3, RP11-274B21.13, FDPSP7, OR10J7P, RP11-50E11.2, HMGN2P27, RP11-727A23.1, HNRNPCP2, RP11-690I21.3, ZNF839P1, MT1DP, LRRC74BNL, OR2A1, SMURF2P1, WASHC2FP, SIGLEC10, RP11-702H23.2,
BTG1P1, MEI4, RPL13AP25, IGHE, STRIP1, OR2C3, TRGV2, SMAD1, RP11-262H14.11, RP11-763B22.3, VPS11, RP11-104G3.2, RP11-119D9.4, PDXDC1, SVIL2P, CCDC196, AC092798.2, C5orf67, CEP164P1, RP1-302G2.5, ASB15, DUXAP8, RPL23AP34, RIOX1, LDHAL6B,
BMS1P3, ERICH6, CRNN, ANKRD20A17P, CSNK2A3, HMGN2P28, RP11-214K3.25, VN1R34P, TMED11P, RP11-330M2.4, RNASE4, CDRT15P1, RP11-574E24.3, RP5-1065J22.4, DYNLRB2, ZNRF2P2, AC092835.2, OR5AK1P, RBBP4P2, NT5C1B, RP11-27I1.4, PDE4DIPP4, PGA5, RP11-553K23.2, RPL23AP52,
PPIEL, AC018804.6, RP11-551L14.8, RP11-576N17.3, SLC39A12, RP11-1036E20.7, RP1-37E16.12, RP13-210D15.9, FGF10, ANKRD7, DPPA2P3, ETDB, FKBP4, RP11-458D21.5, RP11-495P10.10, CTD-2207L17.1, CYP4A26P, CIBAR1P1, PKD1L3, XXBAC-BPG181B23.6, CSPG4P13, RP11-6B6.3, RP11-643G16.4, HMGB1P35, ATE1OSP

Transcription factor: ZBED1 (zinc finger BED-type containing 1)
